Compounds and their targets, DrugCentral
Organism: Mycobacterium tuberculosis (strain CDC 1551 / Oshkosh)

aminosalicylic acid: 2-amino-4-hydroxy-6-hydroxymethyldihydropteridine pyrophosphokinase (folK; kinase)
cycloserine: Alanine racemase (alr; enzyme)
ethambutol: Probable arabinosyltransferase A (embA; enzyme)
ethambutol: Probable arabinosyltransferase B (embB; enzyme)
ethionamide: Catalase-peroxidase (katG; enzyme)
isoniazid: Catalase-peroxidase (katG; enzyme)
pyrazinamide: Cyclopropane mycolic acid synthase 1 (cmaA1; enzyme)
streptomycin: 30S ribosomal protein S12 (rpsL; ribosomal protein)
tiocarlide: Epoxide hydrolase EphE; Hydrolase, alpha/beta hydrolase fold family (O69638; pIC50 7.66; enzyme)
triclocarban: Epoxide hydrolase; Epoxide hydrolase EphB (P95276; pIC50 6.66; enzyme)
